# neurodegeneration with brain iron accumulation 5

Organism: Xenopus tropicalis
Source: Alliance of Genome Resources disease annotations
Evidence codes: IEA electronic annotation

A neurodegeneration with brain iron accumulation that has material basis in X-linked dominant inheritance of mutation in the WDR45 gene on chromosome Xp11.23.

Associated genes (3):
- wdr45 (WD repeat domain 45): implicated via orthology, IEA based on WDR45 (Hsa), Wdr45 (Mmu)
- wipi1 (WD repeat domain, phosphoinositide interacting 1): implicated via orthology, IEA based on ATG18 (Sce)
- wipi2 (WD repeat domain, phosphoinositide interacting 2): implicated via orthology, IEA based on ATG18 (Sce)

Identifier: DOID:0110739
Synonyms: BETA-PROPELLER PROTEIN-ASSOCIATED NEURODEGENERATION; BPAN; NBIA5; SENDA; STATIC ENCEPHALOPATHY OF CHILDHOOD WITH NEURODEGENERATION IN ADULTHOOD
Parent terms: is a X-linked dominant disease; is a neurodegeneration with brain iron accumulation
